Organism: Homo sapiens
Source: Harmonizome dataset GO Molecular Function Annotations 2023
Set type: molecular function
Association: gene-molecular function associations from curated gene annotations
Measurement: association by literature curation

Genes (7):
- CTDSPL (CTD small phosphatase like)
- SSU72 (SSU72 homolog, RNA polymerase II CTD phosphatase)
- CTDSPL2 (CTD small phosphatase like 2)
- RPAP2 (RNA polymerase II associated protein 2)
- CTDP1 (CTD phosphatase 1)
- CTDSP1 (CTD small phosphatase 1)
- CTDSP2 (CTD small phosphatase 2)

Gene set: RNA polymerase II CTD heptapeptide repeat phosphatase activity
Catalysis of the reaction: phospho-(DNA-directed RNA polymerase) + H2O = (DNA-directed RNA polymerase) + phosphate. (Gene Ontology, GO_0008420)
Link: http://amigo.geneontology.org/amigo/term/GO:0008420
